GO term: mannosyl-glycoprotein endo-beta-N-acetylglucosaminidase activity
Species: Dictyostelium discoideum
Database: Gene Ontology annotations
Description: Catalysis of the endohydrolysis of the N,N'-diacetylchitobiosyl unit in high-mannose glycopeptides and glycoproteins containing the -[Man(GlcNAc)2]Asn-structure. One N-acetyl-D-glucosamine residue remains attached to the protein; the rest of the oligosaccharide is released intact.
Identifier: GO:0033925
Parent terms: is a hydrolase activity, hydrolyzing O-glycosyl compounds
Aspect: molecular function
Evidence codes: IBA biological aspect of ancestor; IEA electronic annotation

Genes annotated directly (1):
- DDB_G0268520 (hypothetical protein): enables, IEA; IBA
